# EIL1 (AT2G27050)

Organism: Arabidopsis thaliana
Source: AGRIS AtRegNet

Confirmed direct targets, PMID 25533953 (1):
C4H

Unconfirmed direct targets, activated, PMID 9851977 (1):
ERF1
